Organism: Gallus gallus
Source: Gene Ontology annotations
Aspect: biological process
Evidence codes: IEA electronic annotation

Genes annotated directly (1):
- PNPT1 (polyribonucleotide nucleotidyltransferase 1): involved in, IEA

Further genes annotated to more specific terms (16):
CBFA2T3 GLTSCR2 PRELID1 PARK7 TRAP1 ISCU IDE PINK1 SIRT3 MLXIPL ETFRF1 SLC25A33 IL10RB TRPV4 IFNAR1 PPIF

GO term: regulation of cellular respiration
Any process that modulates the frequency, rate or extent of cellular respiration, the enzymatic release of energy from organic compounds.
Identifier: GO:0043457
Parent terms: is a regulation of generation of precursor metabolites and energy
Regulates: regulates cellular respiration
Child terms with annotated genes: negative regulation of cellular respiration (4); positive regulation of cellular respiration (6); regulation of aerobic respiration (12)
